Cycling basal cell, Trachea
Mus musculus, CellMarker 2.0

Cell Ontology: CL:0000646
Papers: A single-cell atlas of the airway epithelium reveals the CFTR-rich pulmonary ionocyte. Nature 2018 (PMID 30069046)
Tissue: Trachea
Condition: normal

Marker genes (221):
- 2700099C18Rik: single-cell sequencing (PMID 30069046)
- Alg14: single-cell sequencing (PMID 30069046)
- Alyref: single-cell sequencing (PMID 30069046)
- Anapc5 (anaphase-promoting complex subunit 5): single-cell sequencing (PMID 30069046)
- Anln: single-cell sequencing (PMID 30069046)
- Arhgap11a: single-cell sequencing (PMID 30069046)
- Arhgap19: single-cell sequencing (PMID 30069046)
- Arhgef39: single-cell sequencing (PMID 30069046)
- Arl6ip1: single-cell sequencing (PMID 30069046)
- Asf1b: single-cell sequencing (PMID 30069046)
- Aspm: single-cell sequencing (PMID 30069046)
- Atad2: single-cell sequencing (PMID 30069046)
- Atp1b3: single-cell sequencing (PMID 30069046)
- Atp5k-ps3: reported as Gm11438; single-cell sequencing (PMID 30069046)
- Aurka: single-cell sequencing (PMID 30069046)
- Aurkb (aurora kinase B): single-cell sequencing (PMID 30069046)
- Banf1: single-cell sequencing (PMID 30069046)
- Birc5 (baculoviral IAP repeat-containing 5): single-cell sequencing (PMID 30069046)
- Bora: single-cell sequencing (PMID 30069046)
- Bub1b (BUB1B, mitotic checkpoint serine/threonine kinase): single-cell sequencing (PMID 30069046)
- Cbx3 (chromobox 3): single-cell sequencing (PMID 30069046)
- Ccna2: single-cell sequencing (PMID 30069046)
- Ccnb1: single-cell sequencing (PMID 30069046)
- Ccnb2 (cyclin B2): single-cell sequencing (PMID 30069046)
- Ccng2: single-cell sequencing (PMID 30069046)
- Cdc20: single-cell sequencing (PMID 30069046)
- Cdc25c: single-cell sequencing (PMID 30069046)
- Cdca2: single-cell sequencing (PMID 30069046)
- Cdca3 (cell division cycle associated 3): single-cell sequencing (PMID 30069046)
- Cdca4: single-cell sequencing (PMID 30069046)
- Cdca8: single-cell sequencing (PMID 30069046)
- Cdk1: single-cell sequencing (PMID 30069046)
- Cdkn2c (cyclin dependent kinase inhibitor 2C): single-cell sequencing (PMID 30069046)
- Cdkn2d: single-cell sequencing (PMID 30069046)
- Cdkn3: single-cell sequencing (PMID 30069046)
- Cenpa (centromere protein A): single-cell sequencing (PMID 30069046)
- Cenpe: single-cell sequencing (PMID 30069046)
- Cenpf: single-cell sequencing (PMID 30069046)
- Cenpl: single-cell sequencing (PMID 30069046)
- Cenpm: single-cell sequencing (PMID 30069046)
- Cenpn: single-cell sequencing (PMID 30069046)
- Cenpw (centromere protein W): single-cell sequencing (PMID 30069046)
- Cep192: single-cell sequencing (PMID 30069046)
- Cep55: single-cell sequencing (PMID 30069046)
- Cip2a: reported as C330027C09Rik; single-cell sequencing (PMID 30069046)
- Cit: single-cell sequencing (PMID 30069046)
- Ckap2 (cytoskeleton associated protein 2): single-cell sequencing (PMID 30069046)
- Ckap2l: single-cell sequencing (PMID 30069046)
- Ckap5 (cytoskeleton associated protein 5): single-cell sequencing (PMID 30069046)
- Cks1b: single-cell sequencing (PMID 30069046)
- Cks2: single-cell sequencing (PMID 30069046)
- Clic1: single-cell sequencing (PMID 30069046)
- Dbf4: single-cell sequencing (PMID 30069046)
- Dck: single-cell sequencing (PMID 30069046)
- Dek: single-cell sequencing (PMID 30069046)
- Depdc1a: single-cell sequencing (PMID 30069046)
- Diaph3: reported as Diap3; single-cell sequencing (PMID 30069046)
- Dlgap5: single-cell sequencing (PMID 30069046)
- Dnph1: single-cell sequencing (PMID 30069046)
- Dut: single-cell sequencing (PMID 30069046)
- Ect2: single-cell sequencing (PMID 30069046)
- Esco2: single-cell sequencing (PMID 30069046)
- Espl1: single-cell sequencing (PMID 30069046)
- Fam111a: single-cell sequencing (PMID 30069046)
- Fbxo5: single-cell sequencing (PMID 30069046)
- Fen1: single-cell sequencing (PMID 30069046)
- Fmr1: single-cell sequencing (PMID 30069046)
- Fn1 (fibronectin 1): single-cell sequencing (PMID 30069046)
- Foxm1 (forkhead box M1): single-cell sequencing (PMID 30069046)
- Frat2: single-cell sequencing (PMID 30069046)
- G2e3: single-cell sequencing (PMID 30069046)
- Gas2l3: single-cell sequencing (PMID 30069046)
- Gm13160: single-cell sequencing (PMID 30069046)
- Gm13237: single-cell sequencing (PMID 30069046)
- Gm21596: single-cell sequencing (PMID 30069046)
- Gm5641 (predicted gene 5641): single-cell sequencing (PMID 30069046)
- Gm8186: single-cell sequencing (PMID 30069046)
- Gpsm2: single-cell sequencing (PMID 30069046)
- Gtse1 (G two S phase expressed protein 1): single-cell sequencing (PMID 30069046)
- H1f0: single-cell sequencing (PMID 30069046)
- H1f10: reported as H1fx; single-cell sequencing (PMID 30069046)
- H2ac23: reported as Hist1h2ao; single-cell sequencing (PMID 30069046)
- H2ac24: reported as Hist1h2ap; single-cell sequencing (PMID 30069046)
- H2ax: reported as H2afx; single-cell sequencing (PMID 30069046)
- H2az1 (H2A.Z variant histone 1): reported as H2afz; single-cell sequencing (PMID 30069046)
- H2az2 (H2A.Z histone variant 2): reported as H2afv; single-cell sequencing (PMID 30069046)
- Hdgf: single-cell sequencing (PMID 30069046)
- Hirip3: single-cell sequencing (PMID 30069046)
- Hjurp: single-cell sequencing (PMID 30069046)
- Hmgb1: single-cell sequencing (PMID 30069046)
- Hmgb2: single-cell sequencing (PMID 30069046)
- Hmgn2: single-cell sequencing (PMID 30069046)
- Hmmr: single-cell sequencing (PMID 30069046)
- Hnrnpul2: single-cell sequencing (PMID 30069046)
- Hp1bp3: single-cell sequencing (PMID 30069046)
- Id3: single-cell sequencing (PMID 30069046)
- Incenp: single-cell sequencing (PMID 30069046)
- Iqgap3: single-cell sequencing (PMID 30069046)
- Jpt1: reported as Hn1; single-cell sequencing (PMID 30069046)
- Jpt2: reported as Hn1l; single-cell sequencing (PMID 30069046)
- Kif11 (kinesin family member 11): single-cell sequencing (PMID 30069046)
- Kif15: single-cell sequencing (PMID 30069046)
- Kif18b (kinesin family member 18B): single-cell sequencing (PMID 30069046)
- Kif20a: single-cell sequencing (PMID 30069046)
- Kif20b: single-cell sequencing (PMID 30069046)
- Kif22: single-cell sequencing (PMID 30069046)
- Kif23: single-cell sequencing (PMID 30069046)
- Kif2c: single-cell sequencing (PMID 30069046)
- Kif4: single-cell sequencing (PMID 30069046)
- Kifc1: single-cell sequencing (PMID 30069046)
- Knl1: reported as Casc5; single-cell sequencing (PMID 30069046)
- Knstrn: single-cell sequencing (PMID 30069046)
- Kpna2: single-cell sequencing (PMID 30069046)
- Kpna2rt: single-cell sequencing (PMID 30069046)
- Kpnb1: single-cell sequencing (PMID 30069046)
- Lbr: single-cell sequencing (PMID 30069046)
- Lig1: single-cell sequencing (PMID 30069046)
- Lin54: single-cell sequencing (PMID 30069046)
- Lmna: single-cell sequencing (PMID 30069046)
- Lmnb1: single-cell sequencing (PMID 30069046)
- Lsm2: single-cell sequencing (PMID 30069046)
- Lsm3: single-cell sequencing (PMID 30069046)
- Lsm5: single-cell sequencing (PMID 30069046)
- Lsm6: single-cell sequencing (PMID 30069046)
- Lsm8 (LSM8 homolog, U6 small nuclear RNA associated): single-cell sequencing (PMID 30069046)
- Mad2l1: single-cell sequencing (PMID 30069046)
- Mcm3: single-cell sequencing (PMID 30069046)
- Mcm7: single-cell sequencing (PMID 30069046)
- Miip: single-cell sequencing (PMID 30069046)
- Mis18a: single-cell sequencing (PMID 30069046)
- Mis18bp1: single-cell sequencing (PMID 30069046)
- Mki67: single-cell sequencing (PMID 30069046)
- Mxd3: single-cell sequencing (PMID 30069046)
- Ncapd2: single-cell sequencing (PMID 30069046)
- Ncapd3: single-cell sequencing (PMID 30069046)
- Ncapg: single-cell sequencing (PMID 30069046)
- Ncaph: single-cell sequencing (PMID 30069046)
- Ndc1: single-cell sequencing (PMID 30069046)
- Ndc80: single-cell sequencing (PMID 30069046)
- Nde1: single-cell sequencing (PMID 30069046)
- Nemp1: reported as Tmem194; single-cell sequencing (PMID 30069046)
- Nrm: single-cell sequencing (PMID 30069046)
- Nsmce2: single-cell sequencing (PMID 30069046)
- Nucks1: single-cell sequencing (PMID 30069046)
- Nudt1 (nudix hydrolase 1): single-cell sequencing (PMID 30069046)
- Nuf2: single-cell sequencing (PMID 30069046)
- Nup62: single-cell sequencing (PMID 30069046)
- Nusap1: single-cell sequencing (PMID 30069046)
- Nxt1: single-cell sequencing (PMID 30069046)
- Pbk: single-cell sequencing (PMID 30069046)
- Pclaf: reported as 2810417H13Rik; single-cell sequencing (PMID 30069046)
- Pcna-ps2: single-cell sequencing (PMID 30069046)
- Pif1: single-cell sequencing (PMID 30069046)
- Pimreg: reported as Fam64a; single-cell sequencing (PMID 30069046)
- Plac9 (placenta specific 9): reported as Plac9a, Plac9b; single-cell sequencing (PMID 30069046)
- Plk1: single-cell sequencing (PMID 30069046)
- Pmf1: single-cell sequencing (PMID 30069046)
- Ppia: single-cell sequencing (PMID 30069046)
- Prc1: single-cell sequencing (PMID 30069046)
- Psat1: single-cell sequencing (PMID 30069046)
- Ptma: single-cell sequencing (PMID 30069046)
- Ptma-ps2: reported as Gm12504; single-cell sequencing (PMID 30069046)
- Ptms: single-cell sequencing (PMID 30069046)
- Ptn: single-cell sequencing (PMID 30069046)
- Racgap1 (Rac GTPase-activating protein 1): single-cell sequencing (PMID 30069046)
- Rad21: single-cell sequencing (PMID 30069046)
- Rad51 (RAD51 recombinase): single-cell sequencing (PMID 30069046)
- Rad54l: single-cell sequencing (PMID 30069046)
- Ran: single-cell sequencing (PMID 30069046)
- Rangap1 (RAN GTPase activating protein 1): single-cell sequencing (PMID 30069046)
- Rasl2-9: single-cell sequencing (PMID 30069046)
- Rcc1: single-cell sequencing (PMID 30069046)
- Reep4: single-cell sequencing (PMID 30069046)
- Rfwd3: single-cell sequencing (PMID 30069046)
- Rnaseh2c: single-cell sequencing (PMID 30069046)
- Rnf26 (ring finger protein 26): single-cell sequencing (PMID 30069046)
- Rrm1: single-cell sequencing (PMID 30069046)
- Rrm2: single-cell sequencing (PMID 30069046)
- Sack1d: single-cell sequencing (PMID 30069046)
- Sae1: single-cell sequencing (PMID 30069046)
- Selenoh: reported as 2700094K13Rik; single-cell sequencing (PMID 30069046)
- Serpinb8 (serine (or cysteine) peptidase inhibitor, clade B, member 8): single-cell sequencing (PMID 30069046)
- Sgo1: reported as Sgol1; single-cell sequencing (PMID 30069046)
- Sgo2a: reported as Sgol2a; single-cell sequencing (PMID 30069046)
- Sh3gl1 (SH3-domain GRB2-like 1): single-cell sequencing (PMID 30069046)
- Ska3: single-cell sequencing (PMID 30069046)
- Smc1a: single-cell sequencing (PMID 30069046)
- Smc2: single-cell sequencing (PMID 30069046)
- Smc4: single-cell sequencing (PMID 30069046)
- Snrpd1: single-cell sequencing (PMID 30069046)
- Snrpg: single-cell sequencing (PMID 30069046)
- Spc24: single-cell sequencing (PMID 30069046)
- Spc25: single-cell sequencing (PMID 30069046)
- Sprr2a2: single-cell sequencing (PMID 30069046)
- Sprr2a3 (small proline-rich protein 2A3): single-cell sequencing (PMID 30069046)
- Srrt: single-cell sequencing (PMID 30069046)
- Srsf3-ps: reported as Gm12355; single-cell sequencing (PMID 30069046)
- Stmn1: single-cell sequencing (PMID 30069046)
- Suv39h1: single-cell sequencing (PMID 30069046)
- Tacc3: single-cell sequencing (PMID 30069046)
- Tcf19: single-cell sequencing (PMID 30069046)
- Tex10: single-cell sequencing (PMID 30069046)
- Tk1: single-cell sequencing (PMID 30069046)
- Tmem167: single-cell sequencing (PMID 30069046)
- Tmpo: single-cell sequencing (PMID 30069046)
- Top2a: single-cell sequencing (PMID 30069046)
- Topbp1 (topoisomerase (DNA) II binding protein 1): single-cell sequencing (PMID 30069046)
- Tpx2: single-cell sequencing (PMID 30069046)
- Trim59: single-cell sequencing (PMID 30069046)
- Tuba1c: single-cell sequencing (PMID 30069046)
- Tubb5: single-cell sequencing (PMID 30069046)
- Tubb6 (tubulin, beta 6 class V): single-cell sequencing (PMID 30069046)
- Ube2c: single-cell sequencing (PMID 30069046)
- Ube2s: single-cell sequencing (PMID 30069046)
- Ube2t: single-cell sequencing (PMID 30069046)
- Uhrf1: single-cell sequencing (PMID 30069046)
- Usp1: single-cell sequencing (PMID 30069046)
- Vangl1: single-cell sequencing (PMID 30069046)
- Xpo1: single-cell sequencing (PMID 30069046)
- Ywhah: single-cell sequencing (PMID 30069046)
- Zdhhc2: single-cell sequencing (PMID 30069046)
